Episodic abdominal pain
Homo sapiens, Enrichr library DisGeNET

Set type: genes associated with a disease
Resource: https://www.disgenet.org

Genes (26):
ATRX CDKN1A CDKN1B CDKN2B CDKN2C DAXX ESR1 F12 FH GNE GPIHBP1 HEXB KIF1B LMF1 LPL MAX MDH2 MEN1 RET SDHA SDHAF2 SDHB SDHC SDHD TMEM127
VHL
